nutrient uptake: increased rate (L-methionine)
Saccharomyces cerevisiae S288C, Saccharomyces Genome Database phenotype annotations

Parent terms: is a nutrient uptake: increased rate

Genes whose perturbation gives this phenotype (1):
- AUA1 (Aua1p): dominant negative, classical genetics PMID:8497191
